Gene set: Neurofilament
Organism: Homo sapiens
Source: Harmonizome dataset COMPARTMENTS Curated Protein Localization Evidence Scores 2025
Set type: cellular component
Association: protein-cellular component associations by integrating evidence from manual literature curation
Measurement: association by literature curation
A type of intermediate filament found in the core of neuronal axons. Neurofilaments are heteropolymers composed of three type IV polypeptides: NF-L, NF-M, and NF-H (for low, middle, and high molecular weight). Neurofilaments are responsible for the radial growth of an axon and determine axonal diameter. (Gene Ontology, GO_0005883)
Link: http://amigo.geneontology.org/amigo/term/GO:0005883

Genes (7):
- DLGAP2 (DLG associated protein 2)
- NEFL (neurofilament light chain)
- NEFM (neurofilament medium chain)
- INA (internexin neuronal intermediate filament protein alpha)
- CLDN11 (claudin 11)
- NEFH (neurofilament heavy chain)
- LDLRAP1 (low density lipoprotein receptor adaptor protein 1)
